HTRA2 (Homo sapiens): relations recorded in MSigDB transcription factor motif sets

HTRA2 has its expression controlled by SMAD1; SP1; STAT5B.